Curated Gene Ontology annotations of one organism
Evidence codes: EXP inferred from experiment

endochitinase activity (molecular function, GO:0008843)
- C0HJM6 (Endochitinase): enables, EXP PMID:15876312

Organism: Triplochiton scleroxylon
